cellular_component
Dictyostelium discoideum, Gene Ontology annotations

A location, relative to cellular compartments and structures, occupied by a macromolecular machine. There are three types of cellular components described in the gene ontology: (1) the cellular anatomical entity where a gene product carries out a molecular function (e.g., plasma membrane, cytoskeleton) or membrane-enclosed compartments (e.g., mitochondrion); (2) virion components, where viral proteins act, and (3) the stable macromolecular complexes of which gene product are parts (e.g., the clathrin complex).

Identifier: GO:0005575
Synonyms: cell or subcellular entity; cellular component
Child terms with annotated genes: protein-containing complex (1796); cellular anatomical structure (6252)
Aspect: cellular component
Further genes annotated only to more specific terms: 5090
Evidence codes: ND no data

Genes annotated directly: is active in, ND (2275):
29C, 2C, 4cl2, 7E, aatB, abcE1, abcF2, abcF3, abkA, abkB, abkC, abkD, abnA, acad8, acadsb, acmsd, acp1, act31, act32, act33, ada, adcD, adcE, adcF, adh5,
adhfe1, adkB, adprh, adprt3, adrm1-1, adrm1-2, agxt, aifB, aifD, ak1, alg12, alkB, allB1, allB2, allC, alrB, alrC, alrD, alrE, alrF, alyB, alyC, alyD-1, alyD-2, alyL,
anapc4, anapc7, ankrd39, apeh, aprt, aqr, arfrp1, argC, argD, arl1, arl2, arl5, arl8, armc8, arpE, arpF, arpG, arrA, arrB, arrC, arrD, arrE, arrF, arrL, ascc3,
asnB, aspA, atg4-1, atg4-2, atg6A, athl1, atox1, atxn2, auh, bloc1s1, BRIP1, bub1, bub2, bud13, bzpF, bzpG, cad3, cbpE, cbpF, cbpH, cbpI, cbpJ, cbpK, cbpL, ccbl,
ccdc25, ccdc94, cdc123, cdc7, cdk11, cdk9-1, cdk9-2, celB, cf60, cfaA, cfaB, chid1, ciao1, cirh1a, cks1, clasp, clkA, clp1, cmbB, cmbl, cmr, cnrG, cnrI, cnrJ, cnrK,
cnrM, cnrO, cnrP, cog1, cog4, cog5, cog6, cog7, colA, colB, colD, comC, comE, comF-1, comF-2, commd3, cpras2, ctbsA, ctbsB, ctdspl2, ctnB, ctnC, ctps, ctu1, cupH,
cupI, cupJ, cutA, cutc, cycC, CYP508A1-1, CYP508A1-2, CYP508A2-1, CYP508A2-2, CYP508A3-1, CYP508A3-2, CYP508A4, CYP508B1, CYP508C1, CYP508D1, CYP51, CYP513A1, CYP513A3, CYP513B1, CYP513C1, CYP513D1, CYP513E1, CYP513F1, CYP514A1, CYP514A2,
CYP514A4, CYP515A1, CYP515B1, CYP516A1, CYP516B1, CYP517A1, CYP517A2, CYP517A4, CYP518A1, CYP518B1, CYP519A1, CYP519B1, CYP519C1, CYP519D1, CYP519E1, CYP520A1, CYP520B1, CYP521A1, CYP522A1, CYP524A1, CYP525A1, CYP554A1, CYP555A1, CYP556A1, cysK,
dak, dcd1A, dcd1B, dcd2B, DD3-3, Dd5P1, Dd5P2, Dd5P3, DD7-1, Ddaco, DDB_G0267332, DDB_G0267434, DDB_G0267458, DDB_G0267500, DDB_G0267508, DDB_G0267514, DDB_G0267566, DDB_G0267588, DDB_G0267598, DDB_G0267600, DDB_G0267680, DDB_G0267686, DDB_G0267692, DDB_G0267726, DDB_G0267728,
DDB_G0267742, DDB_G0267758, DDB_G0267768, DDB_G0267786, DDB_G0267848, DDB_G0267856, DDB_G0267862, DDB_G0267866, DDB_G0267872, DDB_G0267898, DDB_G0267906, DDB_G0267930, DDB_G0267936, DDB_G0267942, DDB_G0267958, DDB_G0267964, DDB_G0267994, DDB_G0268010, DDB_G0268012, DDB_G0268016, DDB_G0268028, DDB_G0268034, DDB_G0268036, DDB_G0268048, DDB_G0268078,
DDB_G0268090, DDB_G0268110, DDB_G0268112, DDB_G0268158, DDB_G0268170, DDB_G0268172, DDB_G0268174, DDB_G0268192, DDB_G0268194, DDB_G0268224, DDB_G0268232, DDB_G0268246, DDB_G0268264, DDB_G0268316, DDB_G0268322, DDB_G0268328, DDB_G0268332, DDB_G0268346, DDB_G0268358, DDB_G0268360, DDB_G0268398, DDB_G0268400, DDB_G0268444, DDB_G0268456, DDB_G0268458,
DDB_G0268478, DDB_G0268500, DDB_G0268506, DDB_G0268550, DDB_G0268590, DDB_G0268600, DDB_G0268624, DDB_G0268626, DDB_G0268640, DDB_G0268642, DDB_G0268646, DDB_G0268652, DDB_G0268656, DDB_G0268712, DDB_G0268740, DDB_G0268746, DDB_G0268748, DDB_G0268848, DDB_G0268850, DDB_G0268852, DDB_G0268872, DDB_G0268876, DDB_G0268884, DDB_G0268988, DDB_G0269000,
DDB_G0269040, DDB_G0269046, DDB_G0269062, DDB_G0269070, DDB_G0269082, DDB_G0269086, DDB_G0269256, DDB_G0269260, DDB_G0269270, DDB_G0269300, DDB_G0269312, DDB_G0269340, DDB_G0269342, DDB_G0269354, DDB_G0269390, DDB_G0269392, DDB_G0269418, DDB_G0269436, DDB_G0269466, DDB_G0269478, DDB_G0269482, DDB_G0269498, DDB_G0269546, DDB_G0269564, DDB_G0269566,
DDB_G0269572, DDB_G0269628, DDB_G0269636, DDB_G0269670, DDB_G0269684, DDB_G0269686, DDB_G0269702, DDB_G0269708, DDB_G0269774, DDB_G0269818, DDB_G0269820, DDB_G0269828, DDB_G0269880, DDB_G0269944, DDB_G0270022, DDB_G0270028, DDB_G0270060, DDB_G0270070, DDB_G0270146, DDB_G0270170, DDB_G0270184, DDB_G0270190, DDB_G0270194, DDB_G0270208, DDB_G0270322,
DDB_G0270324, DDB_G0270328, DDB_G0270330, DDB_G0270358, DDB_G0270364, DDB_G0270366, DDB_G0270368, DDB_G0270376, DDB_G0270388, DDB_G0270402, DDB_G0270416, DDB_G0270444, DDB_G0270450, DDB_G0270452, DDB_G0270472, DDB_G0270496, DDB_G0270518, DDB_G0270580, DDB_G0270588, DDB_G0270600, DDB_G0270604, DDB_G0270664, DDB_G0270692, DDB_G0270718, DDB_G0270726,
DDB_G0270744, DDB_G0270746, DDB_G0270750, DDB_G0270760, DDB_G0270776, DDB_G0270778, DDB_G0270788, DDB_G0270798, DDB_G0270828, DDB_G0270864, DDB_G0270920, DDB_G0270972, DDB_G0271002, DDB_G0271062, DDB_G0271074, DDB_G0271110, DDB_G0271132, DDB_G0271220, DDB_G0271238, DDB_G0271242, DDB_G0271254, DDB_G0271270, DDB_G0271272, DDB_G0271288, DDB_G0271314,
DDB_G0271348, DDB_G0271388, DDB_G0271402, DDB_G0271430, DDB_G0271516, DDB_G0271532, DDB_G0271538, DDB_G0271656, DDB_G0271680, DDB_G0271682, DDB_G0271700, DDB_G0271712, DDB_G0271714, DDB_G0271716, DDB_G0271718, DDB_G0271722, DDB_G0271740, DDB_G0271742, DDB_G0271756, DDB_G0271770, DDB_G0271780, DDB_G0271798, DDB_G0271818, DDB_G0271822, DDB_G0271824,
DDB_G0271840, DDB_G0271860, DDB_G0271884, DDB_G0271892, DDB_G0271896, DDB_G0271904, DDB_G0271920, DDB_G0271934, DDB_G0271958, DDB_G0271966, DDB_G0271996, DDB_G0272020, DDB_G0272038, DDB_G0272058, DDB_G0272082, DDB_G0272092, DDB_G0272140, DDB_G0272152, DDB_G0272176, DDB_G0272178, DDB_G0272184, DDB_G0272186, DDB_G0272204, DDB_G0272224, DDB_G0272228,
DDB_G0272232, DDB_G0272238, DDB_G0272254, DDB_G0272280, DDB_G0272282, DDB_G0272316, DDB_G0272338, DDB_G0272386, DDB_G0272416, DDB_G0272418, DDB_G0272420, DDB_G0272440, DDB_G0272456, DDB_G0272466, DDB_G0272472, DDB_G0272484, DDB_G0272512, DDB_G0272530, DDB_G0272586, DDB_G0272610, DDB_G0272614, DDB_G0272628, DDB_G0272638, DDB_G0272642, DDB_G0272654,
DDB_G0272656, DDB_G0272658, DDB_G0272662, DDB_G0272674, DDB_G0272682, DDB_G0272688, DDB_G0272716, DDB_G0272718, DDB_G0272720, DDB_G0272724, DDB_G0272744, DDB_G0272752, DDB_G0272785, DDB_G0272797, DDB_G0272839, DDB_G0272845, DDB_G0272881, DDB_G0272913, DDB_G0272919, DDB_G0272927, DDB_G0272933, DDB_G0272939, DDB_G0272947, DDB_G0273017, DDB_G0273021,
DDB_G0273023, DDB_G0273053, DDB_G0273075, DDB_G0273079, DDB_G0273081, DDB_G0273091, DDB_G0273147, DDB_G0273153, DDB_G0273155, DDB_G0273181, DDB_G0273193, DDB_G0273199, DDB_G0273205, DDB_G0273253, DDB_G0273289, DDB_G0273293, DDB_G0273311, DDB_G0273387, DDB_G0273393, DDB_G0273413, DDB_G0273449, DDB_G0273451, DDB_G0273453, DDB_G0273473, DDB_G0273551,
DDB_G0273559, DDB_G0273565, DDB_G0273573, DDB_G0273577, DDB_G0273589, DDB_G0273591, DDB_G0273597, DDB_G0273613, DDB_G0273637, DDB_G0273723, DDB_G0273729, DDB_G0273739, DDB_G0273765, DDB_G0273773, DDB_G0273779, DDB_G0273785, DDB_G0273787, DDB_G0273807, DDB_G0273809, DDB_G0273921, DDB_G0273923, DDB_G0273989, DDB_G0274007, DDB_G0274025, DDB_G0274031,
DDB_G0274039, DDB_G0274063, DDB_G0274067, DDB_G0274075, DDB_G0274085, DDB_G0274163, DDB_G0274169, DDB_G0274171, DDB_G0274185, DDB_G0274199, DDB_G0274201, DDB_G0274207, DDB_G0274237, DDB_G0274269, DDB_G0274291, DDB_G0274301, DDB_G0274305, DDB_G0274309, DDB_G0274343, DDB_G0274349, DDB_G0274357, DDB_G0274367, DDB_G0274399, DDB_G0274439, DDB_G0274459,
DDB_G0274499, DDB_G0274523, DDB_G0274527, DDB_G0274535, DDB_G0274539, DDB_G0274549, DDB_G0274609, DDB_G0274613, DDB_G0274617, DDB_G0274629, DDB_G0274657, DDB_G0274661, DDB_G0274713, DDB_G0274735, DDB_G0274751, DDB_G0274781, DDB_G0274785, DDB_G0274795, DDB_G0274813, DDB_G0274821, DDB_G0274827, DDB_G0274831, DDB_G0274915, DDB_G0274965, DDB_G0275033,
DDB_G0275063, DDB_G0275129, DDB_G0275161, DDB_G0275165, DDB_G0275181, DDB_G0275215, DDB_G0275227, DDB_G0275255, DDB_G0275259, DDB_G0275271, DDB_G0275279, DDB_G0275305, DDB_G0275329, DDB_G0275379, DDB_G0275385, DDB_G0275409, DDB_G0275411, DDB_G0275415, DDB_G0275459, DDB_G0275467, DDB_G0275547, DDB_G0275559, DDB_G0275579, DDB_G0275599, DDB_G0275633,
DDB_G0275671, DDB_G0275707, DDB_G0275713, DDB_G0275755, DDB_G0275767, DDB_G0275797, DDB_G0275801, DDB_G0275807, DDB_G0275825, DDB_G0275859, DDB_G0275875, DDB_G0275929, DDB_G0275959, DDB_G0275975, DDB_G0275981, DDB_G0276007, DDB_G0276013, DDB_G0276035, DDB_G0276037, DDB_G0276049, DDB_G0276063, DDB_G0276069, DDB_G0276095, DDB_G0276099, DDB_G0276131,
DDB_G0276149, DDB_G0276161, DDB_G0276165, DDB_G0276179, DDB_G0276181, DDB_G0276231, DDB_G0276247, DDB_G0276293, DDB_G0276321, DDB_G0276347, DDB_G0276351, DDB_G0276361, DDB_G0276365, DDB_G0276413, DDB_G0276433, DDB_G0276461, DDB_G0276467, DDB_G0276477, DDB_G0276503, DDB_G0276509, DDB_G0276569, DDB_G0276613, DDB_G0276685, DDB_G0276687, DDB_G0276689,
DDB_G0276707, DDB_G0276755, DDB_G0276779, DDB_G0276791, DDB_G0276811, DDB_G0276861, DDB_G0277031, DDB_G0277071, DDB_G0277077, DDB_G0277083, DDB_G0277097, DDB_G0277137, DDB_G0277165, DDB_G0277209, DDB_G0277211, DDB_G0277227, DDB_G0277233, DDB_G0277235, DDB_G0277239, DDB_G0277243, DDB_G0277245, DDB_G0277249, DDB_G0277313, DDB_G0277323, DDB_G0277337,
DDB_G0277353, DDB_G0277357, DDB_G0277369, DDB_G0277391, DDB_G0277415, DDB_G0277417, DDB_G0277421, DDB_G0277423, DDB_G0277425, DDB_G0277495, DDB_G0277499, DDB_G0277531, DDB_G0277533, DDB_G0277539, DDB_G0277543, DDB_G0277585, DDB_G0277595, DDB_G0277619, DDB_G0277639, DDB_G0277643, DDB_G0277645, DDB_G0277653, DDB_G0277655, DDB_G0277657, DDB_G0277659,
DDB_G0277661, DDB_G0277679, DDB_G0277697, DDB_G0277739, DDB_G0277741, DDB_G0277753, DDB_G0277769, DDB_G0277793, DDB_G0277813, DDB_G0277899, DDB_G0277941, DDB_G0277951, DDB_G0277989, DDB_G0277993, DDB_G0278003, DDB_G0278007, DDB_G0278013, DDB_G0278025, DDB_G0278045, DDB_G0278049, DDB_G0278059, DDB_G0278065, DDB_G0278105, DDB_G0278107, DDB_G0278111,
DDB_G0278167, DDB_G0278243, DDB_G0278313, DDB_G0278337, DDB_G0278373, DDB_G0278391, DDB_G0278393, DDB_G0278443, DDB_G0278469, DDB_G0278487, DDB_G0278493, DDB_G0278509, DDB_G0278521, DDB_G0278535, DDB_G0278553, DDB_G0278557, DDB_G0278561, DDB_G0278565, DDB_G0278569, DDB_G0278573, DDB_G0278585, DDB_G0278655, DDB_G0278665, DDB_G0278699, DDB_G0278707,
DDB_G0278719, DDB_G0278767, DDB_G0278789, DDB_G0278807, DDB_G0278841, DDB_G0278845, DDB_G0278881, DDB_G0278901, DDB_G0278909, DDB_G0278921, DDB_G0278951, DDB_G0278953, DDB_G0278975, DDB_G0279005, DDB_G0279011, DDB_G0279041, DDB_G0279043, DDB_G0279059, DDB_G0279099, DDB_G0279111, DDB_G0279119, DDB_G0279131, DDB_G0279137, DDB_G0279163, DDB_G0279173,
DDB_G0279211, DDB_G0279223, DDB_G0279251, DDB_G0279265, DDB_G0279293, DDB_G0279295, DDB_G0279297, DDB_G0279317, DDB_G0279357, DDB_G0279369, DDB_G0279375, DDB_G0279405, DDB_G0279497, DDB_G0279499, DDB_G0279527, DDB_G0279535, DDB_G0279539, DDB_G0279571, DDB_G0279609, DDB_G0279655, DDB_G0279673, DDB_G0279687, DDB_G0279695, DDB_G0279705, DDB_G0279713,
DDB_G0279717, DDB_G0279719, DDB_G0279755, DDB_G0279761, DDB_G0279831, DDB_G0279851, DDB_G0279863, DDB_G0279907, DDB_G0279949, DDB_G0279951, DDB_G0279965, DDB_G0279967, DDB_G0279973, DDB_G0279979, DDB_G0279995, DDB_G0280051, DDB_G0280067, DDB_G0280085, DDB_G0280089, DDB_G0280097, DDB_G0280103, DDB_G0280105, DDB_G0280131, DDB_G0280133, DDB_G0280159,
DDB_G0280165, DDB_G0280181, DDB_G0280185, DDB_G0280201, DDB_G0280209, DDB_G0280225, DDB_G0280233, DDB_G0280235, DDB_G0280239, DDB_G0280279, DDB_G0280281, DDB_G0280285, DDB_G0280299, DDB_G0280305, DDB_G0280317, DDB_G0280323, DDB_G0280327, DDB_G0280329, DDB_G0280377, DDB_G0280393, DDB_G0280417, DDB_G0280423, DDB_G0280433, DDB_G0280445, DDB_G0280451,
DDB_G0280461, DDB_G0280467, DDB_G0280477, DDB_G0280481, DDB_G0280557, DDB_G0280559, DDB_G0280601, DDB_G0280643, DDB_G0280691, DDB_G0280705, DDB_G0280717, DDB_G0280725, DDB_G0280765, DDB_G0280777, DDB_G0280803, DDB_G0280811, DDB_G0280835, DDB_G0280855, DDB_G0280871, DDB_G0280873, DDB_G0280895, DDB_G0280919, DDB_G0280921, DDB_G0280925, DDB_G0280927,
DDB_G0280929, DDB_G0280931, DDB_G0280933, DDB_G0280947, DDB_G0280949, DDB_G0280951, DDB_G0280953, DDB_G0280997, DDB_G0280999, DDB_G0281001, DDB_G0281003, DDB_G0281005, DDB_G0281007, DDB_G0281011, DDB_G0281013, DDB_G0281015, DDB_G0281017, DDB_G0281019, DDB_G0281053, DDB_G0281055, DDB_G0281097, DDB_G0281113, DDB_G0281115, DDB_G0281183, DDB_G0281187,
DDB_G0281189, DDB_G0281193, DDB_G0281195, DDB_G0281237, DDB_G0281251, DDB_G0281259, DDB_G0281261, DDB_G0281263, DDB_G0281273, DDB_G0281295, DDB_G0281331, DDB_G0281363, DDB_G0281419, DDB_G0281509, DDB_G0281583, DDB_G0281589, DDB_G0281597, DDB_G0281599, DDB_G0281617, DDB_G0281625, DDB_G0281673, DDB_G0281679, DDB_G0281687, DDB_G0281689, DDB_G0281691,
DDB_G0281695, DDB_G0281723, DDB_G0281745, DDB_G0281781, DDB_G0281815, DDB_G0281819, DDB_G0281909, DDB_G0281913, DDB_G0281923, DDB_G0281931, DDB_G0281937, DDB_G0281961, DDB_G0282005, DDB_G0282021, DDB_G0282107, DDB_G0282115, DDB_G0282121, DDB_G0282135, DDB_G0282137, DDB_G0282161, DDB_G0282215, DDB_G0282237, DDB_G0282239, DDB_G0282255, DDB_G0282263,
DDB_G0282267, DDB_G0282285, DDB_G0282307, DDB_G0282313, DDB_G0282315, DDB_G0282317, DDB_G0282319, DDB_G0282321, DDB_G0282323, DDB_G0282325, DDB_G0282417, DDB_G0282463, DDB_G0282467, DDB_G0282517, DDB_G0282531, DDB_G0282573, DDB_G0282585, DDB_G0282611, DDB_G0282633, DDB_G0282641, DDB_G0282643, DDB_G0282653, DDB_G0282655, DDB_G0282667, DDB_G0282683,
DDB_G0282729, DDB_G0282761, DDB_G0282765, DDB_G0282777, DDB_G0282801, DDB_G0282873, DDB_G0282895, DDB_G0282937, DDB_G0282951, DDB_G0282953, DDB_G0282957, DDB_G0282963, DDB_G0282983, DDB_G0283007, DDB_G0283011, DDB_G0283019, DDB_G0283063, DDB_G0283065, DDB_G0283067, DDB_G0283077, DDB_G0283087, DDB_G0283091, DDB_G0283107, DDB_G0283125, DDB_G0283139,
DDB_G0283253, DDB_G0283269, DDB_G0283281, DDB_G0283295, DDB_G0283301, DDB_G0283311, DDB_G0283313, DDB_G0283337, DDB_G0283353, DDB_G0283357, DDB_G0283395, DDB_G0283397, DDB_G0283417, DDB_G0283421, DDB_G0283429, DDB_G0283437, DDB_G0283443, DDB_G0283455, DDB_G0283465, DDB_G0283493, DDB_G0283499, DDB_G0283501, DDB_G0283503, DDB_G0283505, DDB_G0283507,
DDB_G0283511, DDB_G0283513, DDB_G0283515, DDB_G0283517, DDB_G0283523, DDB_G0283555, DDB_G0283567, DDB_G0283575, DDB_G0283595, DDB_G0283625, DDB_G0283639, DDB_G0283645, DDB_G0283667, DDB_G0283683, DDB_G0283697, DDB_G0283711, DDB_G0283713, DDB_G0283721, DDB_G0283723, DDB_G0283727, DDB_G0283731, DDB_G0283745, DDB_G0283759, DDB_G0283771, DDB_G0283797,
DDB_G0283817, DDB_G0283821, DDB_G0283837, DDB_G0283843, DDB_G0283847, DDB_G0283871, DDB_G0283885, DDB_G0283887, DDB_G0283889, DDB_G0283913, DDB_G0283915, DDB_G0283927, DDB_G0283943, DDB_G0283989, DDB_G0284029, DDB_G0284077, DDB_G0284079, DDB_G0284091, DDB_G0284105, DDB_G0284127, DDB_G0284149, DDB_G0284155, DDB_G0284161, DDB_G0284163, DDB_G0284171,
DDB_G0284201, DDB_G0284207, DDB_G0284209, DDB_G0284219, DDB_G0284223, DDB_G0284239, DDB_G0284245, DDB_G0284251, DDB_G0284263, DDB_G0284283, DDB_G0284295, DDB_G0284311, DDB_G0284321, DDB_G0284357, DDB_G0284367, DDB_G0284369, DDB_G0284381, DDB_G0284401, DDB_G0284429, DDB_G0284441, DDB_G0284461, DDB_G0284491, DDB_G0284515, DDB_G0284547, DDB_G0284557,
DDB_G0284617, DDB_G0284625, DDB_G0284661, DDB_G0284671, DDB_G0284675, DDB_G0284687, DDB_G0284701, DDB_G0284705, DDB_G0284757, DDB_G0284767, DDB_G0284777, DDB_G0284809, DDB_G0284853, DDB_G0284907, DDB_G0284915, DDB_G0284925, DDB_G0284927, DDB_G0284931, DDB_G0284939, DDB_G0284941, DDB_G0284959, DDB_G0284979, DDB_G0285043, DDB_G0285063, DDB_G0285073,
DDB_G0285081, DDB_G0285095, DDB_G0285125, DDB_G0285143, DDB_G0285189, DDB_G0285191, DDB_G0285215, DDB_G0285233, DDB_G0285243, DDB_G0285245, DDB_G0285265, DDB_G0285273, DDB_G0285345, DDB_G0285403, DDB_G0285411, DDB_G0285441, DDB_G0285443, DDB_G0285445, DDB_G0285449, DDB_G0285459, DDB_G0285467, DDB_G0285469, DDB_G0285497, DDB_G0285517, DDB_G0285525,
DDB_G0285563, DDB_G0285567, DDB_G0285595, DDB_G0285603, DDB_G0285615, DDB_G0285619, DDB_G0285693, DDB_G0285729, DDB_G0285737, DDB_G0285765, DDB_G0285781, DDB_G0285797, DDB_G0285807, DDB_G0285837, DDB_G0285863, DDB_G0285867, DDB_G0285893, DDB_G0285897, DDB_G0285899, DDB_G0285901, DDB_G0285907, DDB_G0285909, DDB_G0285911, DDB_G0285917, DDB_G0285967,
DDB_G0285981, DDB_G0286003, DDB_G0286005, DDB_G0286021, DDB_G0286025, DDB_G0286053, DDB_G0286103, DDB_G0286105, DDB_G0286115, DDB_G0286135, DDB_G0286163, DDB_G0286193, DDB_G0286243, DDB_G0286277, DDB_G0286287, DDB_G0286295, DDB_G0286297, DDB_G0286299, DDB_G0286305, DDB_G0286307, DDB_G0286311, DDB_G0286321, DDB_G0286341, DDB_G0286387, DDB_G0286393,
DDB_G0286463, DDB_G0286465, DDB_G0286505, DDB_G0286513, DDB_G0286543, DDB_G0286581, DDB_G0286589, DDB_G0286593, DDB_G0286605, DDB_G0286625, DDB_G0286627, DDB_G0286637, DDB_G0286641, DDB_G0286661, DDB_G0286667, DDB_G0286675, DDB_G0286685, DDB_G0286687, DDB_G0286689, DDB_G0286707, DDB_G0286779, DDB_G0286781, DDB_G0286795, DDB_G0286807, DDB_G0286841,
DDB_G0286845, DDB_G0286897, DDB_G0286925, DDB_G0286943, DDB_G0286969, DDB_G0286997, DDB_G0287001, DDB_G0287005, DDB_G0287063, DDB_G0287099, DDB_G0287111, DDB_G0287129, DDB_G0287153, DDB_G0287157, DDB_G0287171, DDB_G0287219, DDB_G0287257, DDB_G0287281, DDB_G0287323, DDB_G0287335, DDB_G0287365, DDB_G0287367, DDB_G0287397, DDB_G0287403, DDB_G0287407,
DDB_G0287445, DDB_G0287471, DDB_G0287491, DDB_G0287511, DDB_G0287519, DDB_G0287555, DDB_G0287561, DDB_G0287603, DDB_G0287633, DDB_G0287643, DDB_G0287645, DDB_G0287651, DDB_G0287677, DDB_G0287701, DDB_G0287735, DDB_G0287741, DDB_G0287745, DDB_G0287751, DDB_G0287799, DDB_G0287811, DDB_G0287823, DDB_G0287837, DDB_G0287845, DDB_G0287859, DDB_G0287863,
DDB_G0287897, DDB_G0287911, DDB_G0287935, DDB_G0287949, DDB_G0287951, DDB_G0287957, DDB_G0287967, DDB_G0288005, DDB_G0288009, DDB_G0288017, DDB_G0288029, DDB_G0288031, DDB_G0288089, DDB_G0288091, DDB_G0288093, DDB_G0288109, DDB_G0288129, DDB_G0288135, DDB_G0288141, DDB_G0288143, DDB_G0288149, DDB_G0288167, DDB_G0288185, DDB_G0288265, DDB_G0288281,
DDB_G0288289, DDB_G0288355, DDB_G0288371, DDB_G0288419, DDB_G0288465, DDB_G0288475, DDB_G0288519, DDB_G0288521, DDB_G0288547, DDB_G0288549, DDB_G0288551, DDB_G0288577, DDB_G0288579, DDB_G0288585, DDB_G0288589, DDB_G0288591, DDB_G0288651, DDB_G0288723, DDB_G0288731, DDB_G0288757, DDB_G0288821, DDB_G0288841, DDB_G0288861, DDB_G0288869, DDB_G0288873,
DDB_G0288887, DDB_G0288941, DDB_G0288963, DDB_G0288989, DDB_G0288991, DDB_G0289027, DDB_G0289033, DDB_G0289041, DDB_G0289053, DDB_G0289099, DDB_G0289111, DDB_G0289127, DDB_G0289129, DDB_G0289165, DDB_G0289171, DDB_G0289195, DDB_G0289309, DDB_G0289349, DDB_G0289351, DDB_G0289381, DDB_G0289407, DDB_G0289421, DDB_G0289443, DDB_G0289495, DDB_G0289497,
DDB_G0289517, DDB_G0289563, DDB_G0289577, DDB_G0289583, DDB_G0289609, DDB_G0289731, DDB_G0289831, DDB_G0289835, DDB_G0289887, DDB_G0289893, DDB_G0289901, DDB_G0289907, DDB_G0289917, DDB_G0289943, DDB_G0289975, DDB_G0289979, DDB_G0290027, DDB_G0290041, DDB_G0290083, DDB_G0290127, DDB_G0290167, DDB_G0290225, DDB_G0290231, DDB_G0290235, DDB_G0290291,
DDB_G0290307, DDB_G0290319, DDB_G0290329, DDB_G0290401, DDB_G0290403, DDB_G0290433, DDB_G0290449, DDB_G0290463, DDB_G0290471, DDB_G0290535, DDB_G0290537, DDB_G0290543, DDB_G0290573, DDB_G0290575, DDB_G0290591, DDB_G0290617, DDB_G0290621, DDB_G0290637, DDB_G0290639, DDB_G0290649, DDB_G0290651, DDB_G0290685, DDB_G0290721, DDB_G0290753, DDB_G0290755,
DDB_G0290767, DDB_G0290799, DDB_G0290827, DDB_G0290859, DDB_G0290885, DDB_G0290887, DDB_G0290903, DDB_G0290905, DDB_G0290945, DDB_G0290983, DDB_G0291009, DDB_G0291059, DDB_G0291133, DDB_G0291259, DDB_G0291314, DDB_G0291318, DDB_G0291344, DDB_G0291350, DDB_G0291392, DDB_G0291408, DDB_G0291428, DDB_G0291472, DDB_G0291476, DDB_G0291486, DDB_G0291510,
DDB_G0291516, DDB_G0291524, DDB_G0291568, DDB_G0291572, DDB_G0291576, DDB_G0291578, DDB_G0291580, DDB_G0291616, DDB_G0291646, DDB_G0291658, DDB_G0291664, DDB_G0291670, DDB_G0291764, DDB_G0291800, DDB_G0291852, DDB_G0291872, DDB_G0291902, DDB_G0291918, DDB_G0291952, DDB_G0291966, DDB_G0292006, DDB_G0292024, DDB_G0292042, DDB_G0292058, DDB_G0292110,
DDB_G0292148, DDB_G0292188, DDB_G0292190, DDB_G0292228, DDB_G0292236, DDB_G0292252, DDB_G0292256, DDB_G0292332, DDB_G0292334, DDB_G0292340, DDB_G0292350, DDB_G0292354, DDB_G0292410, DDB_G0292416, DDB_G0292422, DDB_G0292442, DDB_G0292464, DDB_G0292518, DDB_G0292524, DDB_G0292526, DDB_G0292528, DDB_G0292550, DDB_G0292556, DDB_G0292598, DDB_G0292648,
DDB_G0292698, DDB_G0292734, DDB_G0292742, DDB_G0292746, DDB_G0292818, DDB_G0292834, DDB_G0292858, DDB_G0292860, DDB_G0292866, DDB_G0292880, DDB_G0292920, DDB_G0292972, DDB_G0292978, DDB_G0293020, DDB_G0293026, DDB_G0293048, DDB_G0293112, DDB_G0293116, DDB_G0293162, DDB_G0293202, DDB_G0293208, DDB_G0293276, DDB_G0293278, DDB_G0293292, DDB_G0293314,
DDB_G0293316, DDB_G0293318, DDB_G0293320, DDB_G0293322, DDB_G0293336, DDB_G0293354, DDB_G0293356, DDB_G0293362, DDB_G0293366, DDB_G0293380, DDB_G0293392, DDB_G0293404, DDB_G0293478, DDB_G0293498, DDB_G0293534, DDB_G0293570, DDB_G0293580, DDB_G0293626, DDB_G0293636, DDB_G0293638, DDB_G0293676, DDB_G0293680, DDB_G0293696, DDB_G0293698, DDB_G0293708,
DDB_G0293746, DDB_G0293762, DDB_G0293786, DDB_G0293788, DDB_G0293800, DDB_G0293810, DDB_G0293826, DDB_G0293836, DDB_G0293840, DDB_G0293842, DDB_G0293846, DDB_G0293862, DDB_G0293866, DDB_G0293890, DDB_G0293934, DDB_G0293946, DDB_G0293958, DDB_G0294382, DDB_G0294555, DDB_G0294559, DDB_G0294563, DDB_G0294567, DDB_G0294569, DDB_G0294571, DDB_G0294573,
DDB_G0294575, DDB_G0294577, DDB_G0294585, DDB_G0294587, DDB_G0294589, DDB_G0294593, DDB_G0294595, DDB_G0294597, DDB_G0294603, DDB_G0294605, DDB_G0294611, DDB_G0294617, DDB_G0294621, DDB_G0294627, DDB_G0294631, DDB_G0294633, DDB_G0295473, DDB_G0295475, DDB_G0295479, DDB_G0295483, DDB_G0295485, DDB_G0295661, DDB_G0295665, DDB_G0295669, DDB_G0295679,
DDB_G0295685, DDB_G0295693, DDB_G0295695, DDB_G0295701, DDB_G0295749, DDB_G0295759, DDB_G0295767, DDB_G0295769, DDB_G0295771, DDB_G0295773, DDB_G0295779, DDB_G0295781, DDB_G0295783, DDB_G0295785, DDB_G0295789, DDB_G0295791, DDB_G0295793, DDB_G0295799, DDB_G0295801, DDB_G0295807, DDB_G0295809, DDB_G0295817, DDB_G0295823, DDB_G0295827, DDB_G0295839,
DDB_G0295841, DDB_G0295843, DDB_G0302530, DDB_G0302588, DDB_G0302676, DDB_G0304886, ddi1, ddx1, ddx20, ddx27, ddx3, ddx31, ddx41, ddx42, ddx49, ddx5, ddx52, denr, DG1003, DG1007, DG1039, DG1041, DG1060, DG1074, DG1080,
DG1091, DG1098, DG1104, DG1106, DG1112, DG1113, DG1122, DG1124, DG2033, dgtA, DidioMp21, DidioMp36, dio3, dlcA, dlpC, dnajc13, dnajc19, dnajc3, docA, dph1, dph4, dpiA, drkA, drkB, drnA-1,
drnA-2, drpp25, dtd, dtymk, dus1l, dus2l, dus3l, dynF, ecd, eIF2b3, eIF2s2, eIF3s6ip, eIF5b, elp2, ercc6, etfa, exdl2A, expl1, expl2, expl3, expl5, expl6, expl7, expl8, expl9,
fah, fahd1, fahd2, fam32, fam40, fam45, fam49, fam63A, fam63B, fam91, fam96A, fam96B, fcf1, fcpA, fdfT, fhkB, fhkC, fhkD, fhkE, fimD, fnkA, fnkB, fnkC, fnkD-1, fnkD-2,
fnkE, fol1, folC, fpgt, fray1, frpA, fsjA, ftcd, fut8, gaa, galE, galK, gbqA, gcsA, gdap2, gefE, gefV, gerA, gerB, gerC, gflC, gfm2, ggps1, glgB, gloA,
gloB1, gmd, gmfA, gmkA, gna1, gnb1l, gnpda1, gnt12, gnt13, gnt14, gnt15, gnt4, gpn1, gpn2, gpn3, gpt10, gpt2, gpt3, gpt4, gpt5, gpt6, gpt7, gpt8, gpt9, grn,
gshB, gtaY, gtpbp1, gtr1, gtr2, gtr3, guaD, gxcKK, hao, hddc2, helB1, helB2, hemB, hemC, hemD, hemF, hemG, hgd, hibch, hpdl-1, hpdl-2, hspF-1, hspF-2, hspG1, hspG10,
hspG11, hspG12, hspG2, hspG3, hspG4, hspG5, hspG6, hspG7, hspG8, hspG9, hspI, hspJ, hspK, hspL, hspM, hssA, hssB, hydA, ifkC, ilvB, impA, impa1, ints6, iptA, iptC-1,
iptC-2, irlA, irlB-1, irlB-2, irlC, irlD, irlE, irlF-1, irlF-2, itpa, iunH, ivdA, jcdA, jcdB, jcdC, jcdD, jcdE, jcdF, jcdG, jcdH, jcdI, kinX, kinY, kmo, lin9,
lkb1, lmcB, ltv1, lvsG, lyrm1, lyrm4, lyrm5, lyrm7, lzic, maea, maf1, magA, mai, malA, manF, maoA, maoB-1, maoB-2, maoC-1, maoC-2, maoD, map1d, masA, masB, mbtps1,
mccB, mcfI, mcfM, mcfZ, mcysS, mdn1, med15, med18, med20, med25, med27, med8, metap1, mettl1, mfap1, mhkD, miox, mkcB, mkcC, mkcD, mkcE, mkcF, mkpA, mobA, mobB,
mocos, mon1, mon2, morg1, mpdu1, mpgA, mpgB, mpi, mrkB, msp, mtmr15, naglu, nat9, ncsA, ndrJ, ndufab1, ndufs8, nedd8l1, nedd8l2, nek4, nhp2l1, nit2, nle1, nmt, nol1,
nol9, nubp1, nubp2, nubpl, nudc, nup43, nup54, oatA, ogg1, omt1, omt10, omt11, omt12, omt2, omt4, omt5, omt7, omt9, oplah, orcF, osbB, osbC, osbD, osbE, osbF,
osbG, osbI, osbJ, osbK, osbL, pabpn1, padA, pah, pakE, pakF, pakG, pakH-1, pakH-2, panC, pARTf, pARTg, pcbd, pde3, pfdn1, pfdn2, pfdn3, pfdn4, pfdn5, PFP1, pgtB,
pgtC, pgtD, phlp2, phlp3, pigA, pigF, pigM, pks16, pks17, pks2, pks26, pks5, plbC, plbD, plbE, plbG, pldA, pldC, pldG, pldZ, pncA, polB, ponF, ponH, ponJ,
ponK, ponL, ponM, ppcdc, ppiD, ppiH, ppil3, ppme1, ppp2r4, ppr1, ppt1, ppt2, ppt3, ppwd1, prkab, prkag, prmt2, prosc, prp18, prpf38a, prpf38b, prsB, prsC, psiD, psiG-1,
psiG-2, psiI, psiJ, psiN, psiO, psiP, psiQ, psiR, psmD12, psmD13, psmD6, psmD7, psmD8-1, psmD8-2, pter, pufA, purC/E, purD, purF, pus1, pyd2, pyk, pykA, pyr4, pyroxd1,
qtrt1, rab11B, rab24, rab32B, rab32C, rab32D, rab7B, rab8B, rabA, rabH, rabif, rabJ, rabK1, rabK2, rabK3, rabL, rabM, rabN1, rabN2, rabO, rabP, rabR, rabT1, rabT2, rabU,
rabV, rabW, rabX, rabY, rabZ, rad18, rasU, rasV, rasW, rasX, rbsk, rcdII, rio1, rio2, rlp24, rnf10, rnpA, roco10, roco11, rpiA, rpl34, rps23, rrpC, rsc11-1, rsc11-2,
rsc5, rsmA, rsmB, rsmC, rsmD, rsmE-1, rsmE-2, rsmF, rsmG, rsmH, rsmJ, rsmK, rsmM, rsmN, rzpA, samkA, samkB, samkC, samkD, scy2, sds, sec31, selD, selk, sep15,
serC, sgkB, sgkC, sgkD, sglA, sglB, shkB, shkC, shkD, shkE, sibB, sibC, sibD, sibE, sigD, sigF, sigG, sigI, sigJ, sigK, sigL-1, sigL-2, slmo, slob1, slob2,
slrA, smp3, smu1, snd1, sodD, sodF, splA, spoT, spsA, sqle, srfB, srsA, staA, strap, syf2, sympk, syn6, tat, tbck, tdo, TFIIIA, tgds, tgrA1, tgrA2, tgrA5,
tgrB2, tgrC2, tgrC3, tgrC4, tgrE1, tgrG1, tgrH1, tgrI1, tgrI2, tgrI3, tgrK1, tgrK2, tgrL1, tgrM2, tgrN1, tgrO1, tgrO2, tgrO3, tgrO4, tgrP1, tgrR1, tgrR2, tgrS1, thoc1, thoc2,
thoc6, thoc7, thyB, tirA, tkrA, tmcB, tmem14A, tpiA, tpsA, tpsB, tpsC, trappc10-1, trappc10-2, trappc3, triA, trpS, trxD, trxE, ttc4, u2af1, u2af2, ubcB, ube1c, ube2m, ube2n,
ube2v, ube2w, ublcp1-1, ublcp1-2, udkA, udkB, udkC, udpA, ugt2, ugt3, uppA, uprt, uroc1, usp14, usp39, usp40, usp7, utp18, utp20, utp23, utp5, valS2, vps13D, vps13E, vps13F,
vps52C, vps60, vta1, wdr13, wdr18, wdr23, wdr24, wdr4, wdr61, wdr68, wdr7, wdr75, wdr85, wdr89, wdr91, wdr92, wimA, xdh, xpo4, xrcc2, yelA, yod1, ypel, zfaA, zipA
